Organism: Homo sapiens
Source: Harmonizome dataset Pathway Commons Protein-Protein Interactions
Set type: interacting protein
Association: protein-protein associations from low-throughput or high-throughput protein-protein interaction data
Measurement: association by data aggregation

Genes (229):
FDFT1 MED9 HSPD1 DYNC1LI1 RAB8A GCN1 LAMP1 NUP210 SRP72 LPCAT1 SLC7A5 TIMM50 YWHAZ MED12 TBCD MED29 HEATR1 MED13 COPB2 HNF4A PGRMC1 HM13 HSPA1B RUVBL1 UNC45A
DNAJA2 NDUFS3 DYNC1I2 TOMM70 TRAFD1 STT3A XPO5 CDK19 MED13L CLPTM1 UBC CAPRIN1 AIFM1 CYP51A1 RAB7A NSDHL ESYT2 COMT GOLGA2 TOR1AIP1 RPN1 VCP SCO2 DPM1 HECTD1
PRKAR2A RAB5C ATP2A2 PIKFYVE HLA-C MED15 POLR2A NIPSNAP1 HUWE1 MED4 DYNC1H1 NCLN UBE3C TMEM161A HACD3 FANCD2 B3GNT1 DHRS7 COPA RAB14 CAD LMBR1 CLCC1 EPHX1 DDX20
NUP93 MOGS MON2 MED25 RAB5A TRIM28 RPL14 LRPPRC FAF2 CLPX ATP5F1A SLC3A2 PPP6C TRAP1 RAB6A FAM162A TBC1D15 PHGDH TRIP13 HAX1 TUBA1C BCAP31 RFC3 YWHAE AGPS
MED14 NOMO1 ATP1B3 MED26 MED24 NDUFS2 SPTLC2 TMED9 PRKDC SEC61A1 MED8 XPO1 RAD23B ACSL3 TUBB4B SEC22B CIP2A LRRC59 TTI1 DHCR7 UQCRFS1 TUBA1B IPO7 CYB5R3 TUFM
ATP5PO IPO8 RDH13 SCFD1 ACSL4 SCAMP3 FAR1 SMC1A NLRX1 GPAT4 GDPD1 DYNC1LI2 PTOV1 PTGES2 SRP68 PYCR2 VAC14 SACM1L AKAP8L SUCLA2 GLUD1 RTN4 YWHAQ HADHA ARFGEF2
MTDH PGRMC2 CSTF1 NUP205 STT3B ESYT1 AFG3L2 PSMC6 RPL3 CERS1 ATR KPNA2 YME1L1 ATP5F1C CLPB PPT1 POLR2B MED23 OSBPL8 ELAVL1 DNAJB12 ARFGEF1 AUP1 TFRC RAB4A
YWHAB VAT1 ATP5F1B ATP1A1 IGF2R WRNIP1 PGAM5 ATP2B4 RAB2A GNPAT DHRS7B COPB1 MED17 TMX2 LETM1 SCCPDH HSPA8 RAB11A HSD17B12 CCNC ATP5PB MED27 ATAD3B RAI14 NOP58
SLC25A3 ALDH3A2 ARL8B KLHDC2 ACSL1 YWHAG RDH11 APMAP SMC3 TMX1 EMD CANX SPCS2 DNAJA1 SPAG5 TNPO1 MED20 MTX1 RAB5B PTPN1 LMAN2 DDOST SRPRB MDN1 DDB1
SLC25A5 ATAD3A MED16 SPTLC1

Gene list: TM9SF4
transmembrane 9 superfamily protein member 4.  (NCBI Entrez Gene Database, 9777)
Link: http://www.ncbi.nlm.nih.gov/gene/9777
